Organism: Homo sapiens
Source: KEA3, KinomeScan library
Content: kinases bound by a drug in KINOMEscan assays

Kinases bound (289):
FER, CDC42BPG, TYRO3, CLK2, EPHA2, MAP3K3, CSNK1A1L, TAOK2, EPHA6, CAMK1D, PRKX, PFCDPK1, PLK3, GRK1, LATS2, WEE2, ABL2, SRC, NEK6, EPHA7, MP2K7, SIK1, MAP3K9, AURKC, STK11,
LCK, MARK4, PIP4K2B, WEE1, CAMK1, PTK6, CDK2, EPHB2, MYLK2, MYO3A, MYLK4, COQ8B, EPHA3, SRMS, BLK, FGFR1, NEK5, CLK3, IGF1R, PAK6, GSK3A, STK36, MARK2, CDK14, RPS6KA4,
TNK1, STK32C, STK17B, SIK2, HIPK1, HIPK2, CLK1, EPHB1, GRK7, BTK, PKAC, CDK3, M3K12, ABL1, RPS6KA1, ANKK1, EPHB6, MP2K2, PRP4K, MAP4K2, HUNK, VGFR1, NEK9, GSK3B, MAP3K20,
FES, FGR, MAP3K19, PLK4, STK24, ITK, CHEK1, CDKL1, RIOK3, PAK4, PI42C, M3K13, CHUK, GAK, CAMKK2, DYRK1B, CDKL2, KGP2, BRSK1, MAP3K10, MYLK, INSR, NEK4, CDKL3, EPHA4,
NTRK2, STK10, RET, LRRK2, PDPK1, PTK2, RIPK4, AXL, ROS1, PLK1, EIF2AK4, PKNB, KIT, GRK4, TTK, PHKG2, AURKA, MUSK, JAK2, KPCT, ROCK2, BRAF, LIMK2, ACVR2B, TAOK1,
TEC, MAPK10, MP2K4, ALK, BMX, KPCD1, PLK2, TNIK, RPS6KA5, SBK1, CDK4, HIPK3, RIPK1, DYRK1A, CDK16, RPS6KA3, PKN1, TEK, MAPK8, AAK1, IRAK4, PTK2B, PHKG1, FLT4, ACVR1B,
RPS6KA6, MP2K3, NTRK1, MAPK15, PAK5, STK17A, KC1G2, ROCK1, EPHB4, PIM3, FYN, PIP5K1C, RPS6KA2, CIT, MINK1, LTK, M4K1, CDK15, PI4KB, STK33, TAOK3, STK32A, HCK, MAP3K7, CDK5,
TNK2, MARK1, CSNK1A1, MERTK, CSF1R, CDK17, MET, NUAK2, SRPK1, VGFR2, MAP4K5, EPHA5, CSNK2A2, CSNK1E, FRK, LATS1, AURKB, ULK3, M4K3, BMPR1B, PKN2, PAK3, EIF2AK2, CLK4, CAMK1G,
DAPK1, BRSK2, BMPR2, ZAP70, IRAK1, CDKL5, CDK7, AMPK, MP2K5, PAK1, MK13, STK3, TNNI3K, ULK1, PIK3C2G, RPS6KB1, STK16, TYK2, MK09, PIP5K1A, NTRK3, M3K2, MAP3K15, SLK, KPCD,
BMP2K, EPHA1, MAK, TIE1, CILK1, ULK2, FGFR4, PGFRA, INSRR, MARK3, FGFR2, KPCD2, TXK, RIOK2, SYK, DDR1, HIPK4, MKNK2, SRPK3, SRPK2, NUAK1, PIK3CG, DYRK2, STK25, NEK7,
KPCL, MAPK4, FGFR3, ERBB4, MP2K6, IKBKB, STK32B, CDK18, YES1, MELK, CDK9, EGFR, CSNK2A1, MAP3K11, TBK1, PGFRB, CDK13, LYN, JAK3, KPCD3, MAP4K4, OSR1, FLT3, MLCK, JAK1,
DMPK, MP2K1, LIMK1, KKCC1, DSTYK, MST1, SBK3, DAPK3, ERK3, TGFBR2, RIOK1, CASK, STK26, IRAK3

Set: THZ1
